Organism: Drosophila melanogaster
Source: FlyBase phenotype annotations (phenotypic class, or the anatomical structure affected)

Genes whose perturbation gives this phenotype (4):
- bab1 (bric a brac 1): bab1<PR24> PMID:7910551; bab1<PR10> PMID:7910551
- Poxn (Pox neuro): Poxn<70> PMID:11277402
- ex (expanded): ex<e1> PMID:8269855
- sno (strawberry notch): sno<7> PMID:8287794; sno<71e1> PMID:8287794; sno<71e3> (heat sensitive) PMID:8287794

Phenotype: mesothoracic tarsal segment 4
Fourth tarsal segment of the mesothoracic leg. Proximally it articulates with the tarsal segment 3, and distally with the fifth tarsal segment.
Identifier: FBbt:00004695
Synonyms: T2 tarsal segment 4
Parent terms: is a tarsal segment 4; is a mesothoracic tarsal segment
